Organism: Mus musculus
Source: TargetScan Mouse
Method: predicted from conserved seed matches in 3' UTRs; 8mer sites are usually the strongest, then 7mer-m8 and 7mer-A1

Predicted targets whose best site is 8mer (3):
- Ctbp1 (C-terminal binding protein 1)
- Xpo7 (exportin 7)
- Zfand5 (zinc finger, AN1-type domain 5)

microRNA family: miR-485-3p
